Transcription factor: MMS1 (Mms1p)
Species: Saccharomyces cerevisiae
Database: TFLink, small- and large-scale evidence

Targets (8):
- PEX27 (Pex27p)
- RPL23B (60S ribosomal protein uL14 RPL23B)
- SLX8 (SUMO-targeted ubiquitin ligase complex subunit SLX8)
- TY2A-OR1
- TY2B-OR1
- UTP22 (rRNA-processing protein UTP22)
- VMA3 (H(+)-transporting V0 sector ATPase subunit c)
- VOA1 (Voa1p)
